GO term: somatic stem cell division
Species: Bos taurus
Database: Gene Ontology annotations
Description: The self-renewing division of a somatic stem cell, a stem cell that can give rise to cell types of the body other than those of the germ-line.
Identifier: GO:0048103
Synonyms: somatic stem cell renewal
Parent terms: is a stem cell division
Child terms with annotated genes: neuronal stem cell division (2)
Aspect: biological process
Evidence codes: IEA electronic annotation

Genes annotated directly (1):
- ZFP36L2 (ZFP36 ring finger protein like 2): involved in, IEA

Further genes annotated to more specific terms (2):
- FUT9 (fucosyltransferase 9)
- POFUT3 (protein O-fucosyltransferase 3)
